pre-miRNA processing
Homo sapiens, miEAA, miRPathDB GO Biological process mature

microRNAs (21):
hsa-let-7a-5p hsa-let-7b-5p hsa-miR-101-3p hsa-miR-103a-3p hsa-miR-107 hsa-miR-125b-5p hsa-miR-130b-3p hsa-miR-148a-3p hsa-miR-148b-3p hsa-miR-152-3p hsa-miR-15a-5p hsa-miR-15b-5p hsa-miR-195-5p hsa-miR-21-5p hsa-miR-26a-5p hsa-miR-31-3p hsa-miR-325 hsa-miR-484 hsa-miR-497-5p hsa-miR-628-3p hsa-miR-652-3p
